microRNA set: Zcchc2
Species: Mus musculus
Database: miEAA, NPInter mature

microRNAs (8):
mmu-miR-183-3p, mmu-miR-291b-3p, mmu-miR-33-3p, mmu-miR-485-3p, mmu-miR-665-3p, mmu-miR-684, mmu-miR-693-3p, mmu-miR-760-3p
